Organism: Mus musculus
Source: miEAA, miRWalk GO mature

microRNAs (6):
- mmu-miR-101a-3p
- mmu-miR-101b-3p
- mmu-miR-124-3p
- mmu-miR-130a-3p
- mmu-miR-149-5p
- mmu-miR-19a-3p

microRNA set: GO0051168 nuclear export
